# glycogen storage disease V

Organism: Xenopus laevis
Source: Alliance of Genome Resources disease annotations
Evidence codes: IEA electronic annotation

A glycogen storage disease that is characterized by onset of exercise intolerance and muscle cramps in childhood or adolescence and that has material basis in homozygous or compound heterozygous mutation in the PYGM gene, which encodes muscle glycogen phosphorylase, on chromosome 11q13.

Associated genes (2):
- pygb.L (''pygb''glycogen phosphorylase B L homeolog): implicated via orthology, IEA based on PYGM (Hsa)
- pygb.S (''pygb''glycogen phosphorylase B S homeolog): implicated via orthology, IEA based on PYGM (Hsa)

Identifier: DOID:2746
Synonyms: glycogenosis 5; glycogen storage disease 5; Glycogen Storage Disease Type 5; glycogen storage disease type V; GSD5; GSD V
Parent terms: is a autosomal recessive disease; is a glycogen storage disease
